# abnormal redox activity

Organism: Mus musculus
Source: Mouse Genome Informatics, Mammalian Phenotype annotations of single-gene genotypes

any anomaly in the processes that maintain the redox environment of a cell or compartment within a cell

Genes whose perturbation gives this phenotype (28):
- Arl6ip5 (ADP-ribosylation factor-like 6 interacting protein 5): Arl6ip5<tm1Tnkk>/Arl6ip5<tm1Tnkk> PMID:22210510
- Cat (catalase): Cat<b>/Cat<b> PMID:6058079; Cat<c>/Cat<c> PMID:6058079; Cat<d>/Cat<d> PMID:6058079; 2 more
- Cybb (cytochrome b-245, beta polypeptide): Cybb<tm1Din>/? PMID:32655758
- Dguok (deoxyguanosine kinase): Dguok<tm1.1Anka>/Dguok<tm1.1Anka> PMID:31127938
- G6pdx (glucose-6-phosphate dehydrogenase X-linked): G6pdx<a-m1Neu>/Y PMID:14751857
- Ifng (interferon gamma): Ifng<tm1Ts>/Ifng<tm1Ts> PMID:17475277
- Lacc1 (laccase domain containing 1): Lacc1<tm1a(KOMP)Wtsi>/Lacc1<tm1a(KOMP)Wtsi> PMID:27478939; Lacc1<em3Arkr>/Lacc1<em3Arkr> PMID:27478939; Lacc1<em4Arkr>/Lacc1<em4Arkr> PMID:27478939; 2 more
- Lancl1 (LanC (bacterial lantibiotic synthetase component C)-like 1): Lancl1<tm1.1Pfw>/Lancl1<tm1.1Pfw> PMID:35469022
- Mocos (molybdenum cofactor sulfurase): Mocos<em2(IMPC)Ics>/Mocos<em2(IMPC)Ics> PMID:35372998
- Mrs2 (MRS2 magnesium transporter): Mrs2<em1Muma>/Mrs2<em1Muma> PMID:33035451
- Ncf2 (neutrophil cytosolic factor 2): Ncf2<tm1b(EUCOMM)Wtsi>/Ncf2<tm1b(EUCOMM)Wtsi> PMID:28471497; Ncf2<tm1b(EUCOMM)Wtsi>/Ncf2<+> PMID:28471497
- Nos3 (nitric oxide synthase 3, endothelial cell): Nos3<tm1Unc>/Nos3<tm1Unc> PMID:15841206
- Nox1 (NADPH oxidase 1): Nox1<tm1Cyn>/Y PMID:23749776
- Nox4 (NADPH oxidase 4): Nox4<tm1Syb>/Nox4<tm1Syb> PMID:23749776
- Nqo1 (NAD(P)H dehydrogenase, quinone 1): Nqo1<tm1Akj>/Nqo1<tm1Akj> PMID:11309386
- Pgam5 (phosphoglycerate mutase family member 5): Pgam5<tm1d(EUCOMM)Wtsi>/Pgam5<tm1d(EUCOMM)Wtsi> PMID:26582950
- Prdx1 (peroxiredoxin 1): Prdx1<Gt(OST422296)Lex>/Prdx1<Gt(OST422296)Lex> PMID:16297875
- Prdx3 (peroxiredoxin 3): Prdx3<tm1Hjha>/Prdx3<tm1Hjha> PMID:21902452
- Prdx5 (peroxiredoxin 5): Prdx5<tm1.1(KOMP)Vlcg>/Prdx5<tm1.1(KOMP)Vlcg> PMID:30044981
- Rpl13a (ribosomal protein L13A): Rpl13a<tm1.1Jesc>/Rpl13a<tm1.1Jesc> PMID:27820699
- Serpina3k (serine (or cysteine) peptidase inhibitor, clade A, member 3K): Serpina3k<em1(IMPC)J>/Serpina3k<em1(IMPC)J> PMID:37175519
- Slc5a5 (solute carrier family 5 (sodium iodide symporter), member 5): Slc5a5<tm1d(KOMP)Wtsi>/Slc5a5<tm1d(KOMP)Wtsi> PMID:28706256
- Sod2 (superoxide dismutase 2, mitochondrial): Sod2<tm1(rtTA*M2,tetO)Jsg>/Sod2<tm1(rtTA*M2,tetO)Jsg> PMID:23862693
- Stat1 (signal transducer and activator of transcription 1): Stat1<tm1Rds>/Stat1<tm1Rds> PMID:17475277
- Top1mt (DNA topoisomerase 1, mitochondrial): Top1mt<tm1.1Hlzh>/Top1mt<tm1.1Hlzh> PMID:22911747
- Trim29 (tripartite motif-containing 29): Trim29<tm1a(EUCOMM)Wtsi>/Trim29<tm1a(EUCOMM)Wtsi> PMID:38664417
- Ybx1 (Y box protein 1): Ybx1<tm1Ley>/Ybx1<tm1Ley> PMID:15899865
- Zfp106 (zinc finger protein 106): Zfp106<tm1a(KOMP)Wtsi>/Zfp106<tm1a(KOMP)Wtsi> PMID:26604141

Further genes annotated to more specific terms (139):
Abcb10, Abcg2, Ace2, Adipoq, Adm, Afg3l2, Ahcy, Ahsp, Aifm1, Akr1b8, Akr1c21, Aldh1b1, Aldh3a2, Aldh7a1, Apoe, Ass1, Atm, Atp7a, Atpaf1, Blvra, Bmi1, Camk2d, Cbs, Cdk5rap1, Cldn17,
Clec12a, Clp1, Coq9, Cyp11b2, Cyp4v3, Dkc1, Exph5, Fbln5, Fbxl5, Fth1, Galt, Gclm, Gdap1, Gfer, Ggct, Glmp, Gpr75, Gpx1, Gpx4, Gpx7, Gsta4, Gstz1, H3f4, Hat1, Hfe,
Hint2, Hmox1, Hoxa11os, Hus1, Ide, Idh2, Igfbp3, Immt, Jun, Kansl1, Kcna1, Kl, Ldlr, Lep, Lgals3, Micu1, Msra, Msrb1, Mstn, Mtm1, Nadk2, Ncf1, Ndufa13, Ndufs4, Neil2,
Nfe2l1, Nfe2l2, Nlrp3, Nos1ap, Nrros, Ntmt1, Pclaf, Pdss2, Pex11b, Pex13, Pink1, Pla2g6, Plekha5, Plin5, Polg, Pon1, Pon2, Pon3, Ppargc1a, Ppm1k, Prdx4, Prdx6, Prm2, Qdpr, Rac2,
Ralbp1, Rasa3, Rcan1, Rgn, Rnf20, Rnf7, Rpl39l, Rps2, Rps9, Selenof, Sgms1, Shc1, Slc25a12, Slc25a48, Slc40a1, Slu7, Sod1, Sqstm1, Steap4, Tecrl, Tigar, Tm9sf5, Tmco1, Tmem135, Tmem225,
Tmem70, Tomm7, Trap1, Trp53, Trp53inp1, Trpm2, Usp10, Vasn, Vps35, Wrn, Xdh, Xpc, Zcchc17, Zfp36

Identifier: MP:0003186
Parent terms: is a abnormal cell physiology
Child terms with annotated genes: oxidative stress (147)
